# response to organophosphorus (GO:0046683)

Organism: Homo sapiens
Source: miEAA, GO Annotations indirect mature

microRNAs (17):
- hsa-let-7b-5p
- hsa-miR-124-3p
- hsa-miR-18a-3p
- hsa-miR-193a-3p
- hsa-miR-193b-3p
- hsa-miR-194-5p
- hsa-miR-196a-5p
- hsa-miR-203a-3p
- hsa-miR-20a-5p
- hsa-miR-26b-5p
- hsa-miR-335-5p
- hsa-miR-34a-5p
- hsa-miR-433-3p
- hsa-miR-484
- hsa-miR-615-3p
- hsa-miR-93-5p
- hsa-miR-99a-5p
